decreased cell migration in cranial neural crest
Xenopus laevis, Xenbase phenotype annotations

Decreased qualitatively cell migration in cranial neural crest.

Identifier: XPO:0103920

Genes whose perturbation gives this phenotype (9):
- adam11.L (ADAM metallopeptidase domain 11 L homeolog): morpholino injection PMID:37766964
- adam11.S (ADAM metallopeptidase domain 11 S homeolog): morpholino injection PMID:37766964
- cdh11.L (cadherin 11 L homeolog): morpholino injection PMID:32366678
- cdh11.S (cadherin 11 S homeolog): morpholino injection PMID:32366678
- dstn.L (destrin, actin depolymerizing factor L homeolog): morpholino injection PMID:38825188
- dstn.S (destrin, actin depolymerizing factor S homeolog): morpholino injection PMID:38825188
- nsd2.L (nuclear receptor binding SET domain protein 2 L homeolog): morpholino injection PMID:31031646
- tacc3.L (transforming acidic coiled-coil containing protein 3 L homeolog): morpholino injection PMID:31031646
- trio.L (trio Rho guanine nucleotide exchange factor L homeolog): morpholino injection PMID:32366678
